Organism: Mus musculus
Source: Gene Ontology annotations
Aspect: biological process
Further genes annotated only to more specific terms: 573
Evidence codes: IEA electronic annotation

Genes annotated directly: involved in, IEA (4):
- B4galnt1 (beta-1,4-N-acetyl-galactosaminyl transferase 1)
- B4galnt2 (beta-1,4-N-acetyl-galactosaminyl transferase 2)
- Gfpt1 (glutamine fructose-6-phosphate transaminase 1)
- Gfpt2 (glutamine fructose-6-phosphate transaminase 2)

GO term: carbohydrate derivative biosynthetic process
The chemical reactions and pathways resulting in the formation of carbohydrate derivative.
Identifier: GO:1901137
Synonyms: carbohydrate derivative anabolism; carbohydrate derivative biosynthesis; carbohydrate derivative formation; carbohydrate derivative synthesis
Parent terms: is a biosynthetic process; is a carbohydrate derivative metabolic process
Child terms with annotated genes: aminoglycan biosynthetic process (32); dolichol-linked oligosaccharide biosynthetic process (21); glycoprotein biosynthetic process (273); nucleotide-sugar biosynthetic process (27); glycolipid biosynthetic process (84); amylopectin biosynthetic process (1); glyceraldehyde-3-phosphate biosynthetic process (12); glycerol-3-phosphate biosynthetic process (5); amino sugar biosynthetic process (12); deoxyribose phosphate biosynthetic process (21); ribose phosphate biosynthetic process (176); Lewis x epitope biosynthetic process (3); D-xylulose 5-phosphate biosynthetic process (1); glycosyl compound biosynthetic process (23)
